Set: epithelial-myoepithelial carcinoma
Species: Homo sapiens
Database: Harmonizome dataset DISEASES Text-mining Gene-Disease Association Evidence Scores
Set type: disease
Association: gene-disease associations from automated text-mining of biomedical literature
Measurement: association by text-mining

Genes (32):
ZNF444, MAML2, CRTC1, KRT14, PLAG1, KCNIP4, EWSR1, TP53, POU5F1B, MIB1, HMGA2, POU5F1, PCNA, ERBB2, PLIN1, E2F1, PBX1, PLIN2, HLA-DQB1, PIP, KRT7, KITLG, KIT, KRT8, FUS,
BMP2, NES, AR, MMP13, KRT5, CDKN2A, CCND1
